Organism: Mus musculus
Source: miEAA, GO Annotations indirect mature

microRNAs (27):
mmu-miR-211-5p, mmu-miR-3097-3p, mmu-miR-204-5p, mmu-miR-466i-3p, mmu-miR-190a-5p, mmu-miR-335-3p, mmu-miR-694, mmu-miR-181a-5p, mmu-miR-467f, mmu-miR-216a-5p, mmu-miR-125b-1-3p, mmu-miR-362-3p, mmu-miR-1969, mmu-miR-466o-3p, mmu-miR-329-3p, mmu-miR-324-3p, mmu-miR-335-5p, mmu-miR-340-5p, mmu-miR-501-5p, mmu-miR-669c-3p, mmu-miR-717, mmu-miR-26a-5p, mmu-miR-343, mmu-miR-466m-3p, mmu-miR-466f-3p,
mmu-miR-466q, mmu-miR-421-3p

microRNA set: TFIIB-class transcription factor binding (GO:0001093)
